# P00030 Hypoxia response via HIF activation

Organism: Mus musculus
Source: miEAA, miRWalk Pathways mature

microRNAs (36):
- mmu-let-7b-5p
- mmu-miR-709
- mmu-miR-362-5p
- mmu-miR-20a-5p
- mmu-miR-223-3p
- mmu-miR-20b-5p
- mmu-miR-541-5p
- mmu-miR-107-3p
- mmu-miR-155-5p
- mmu-miR-324-3p
- mmu-miR-451a
- mmu-miR-24-3p
- mmu-miR-216a-5p
- mmu-miR-21a-5p
- mmu-miR-217-5p
- mmu-miR-31-5p
- mmu-mir-29a
- mmu-miR-425-5p
- mmu-miR-340-5p
- mmu-miR-15a-5p
- mmu-miR-17-5p
- mmu-miR-30e-5p
- mmu-miR-9-5p
- mmu-miR-297a-5p
- mmu-miR-124-3p
- mmu-miR-18a-5p
- mmu-miR-101a-3p
- mmu-miR-205-5p
- mmu-miR-214-3p
- mmu-miR-199a-5p
- mmu-miR-486a-5p
- mmu-mir-100
- mmu-miR-126a-3p
- mmu-miR-19b-3p
- mmu-miR-26a-5p
- mmu-miR-149-5p
